RNGTT (Homo sapiens): relations recorded in curated interaction databases

RNGTT interacts with APEX1 (BIND) [PMID 15674341]; APPBP2 (IntAct/BioGRID) [PMID 32296183]; AQR (BioGRID) [PMID 29395067]; ARL10 (BioGRID) [PMID 35844135]; ARL14 (BioGRID) [PMID 35844135]; ATF2 (BIND) [PMID 15546613]; BARD1 (BioGRID) [PMID 22990118]; BCAR1 (BioGRID) [PMID 33001583]; BCAS2 (BioGRID) [PMID 27432908]; BLM (BioGRID) [PMID 29395067]; BRCA1 (BioGRID) [PMID 22990118]; BRIX1 (BioGRID) [PMID 27432908]; CAPZB (BioGRID) [PMID 35271311]; CCNF (BioGRID) [PMID 36114006]; CDC73 (BioGRID) [PMID 29395067]; CLUH (BioGRID) [PMID 27432908]; CMTR1 (BioGRID) [PMID 29395067]; CRK (BioGRID) [PMID 19380743]; CRYAA (BioGRID) [PMID 24453475]; CSNK2A1 (BioGRID) [PMID 27432908]; CSNK2A2 (BioGRID) [PMID 27432908]; CTDP1 (IntAct/BioGRID) [PMID 31240132]; CTNNB1 (BIND) [PMID 15735679]; DDRGK1 (BioGRID) [PMID 32807901]; DDX5 (BIND) [PMID 15660129].
RNGTT interacts with DUSP28 (BioGRID) [PMID 28675297]; E2F1 (BIND) [PMID 11799066, 11799067]; E2F4 (BIND) [PMID 11799066, 11799067, 15525513, 15782160]; ECM1 (BioGRID) [PMID 28675297]; EEF1AKMT3 (BioGRID) [PMID 33961781]; EEF1D (IntAct/BioGRID) [PMID 28514442, 33961781]; EP300 (BIND) [PMID 11314031]; ESR1 (IntAct/BioGRID) [PMID 31527615]; ESR2 (BioGRID) [PMID 29509190]; FNDC5 (BioGRID) [PMID 28675297]; FUS (IntAct) [PMID 27460707]; FZR1 (BioGRID) [PMID 33306668]; GADD45GIP1 (BioGRID) [PMID 27432908]; GSE1 (BioGRID) [PMID 29395067]; H4C1 (BIND) [PMID 15688035]; H4C11 (BIND) [PMID 15688035]; H4C12 (BIND) [PMID 15688035]; H4C13 (BIND) [PMID 15688035]; H4C14 (BIND) [PMID 15688035]; H4C15 (BIND) [PMID 15688035]; H4C16 (BIND) [PMID 15688035]; H4C2 (BIND) [PMID 15688035]; H4C3 (BIND) [PMID 15688035]; H4C4 (BIND) [PMID 15688035]; H4C5 (BIND) [PMID 15688035].
RNGTT interacts with H4C6 (BIND) [PMID 15688035]; H4C8 (BIND) [PMID 15688035]; H4C9 (BIND) [PMID 15688035]; HDAC1 (BIND) [PMID 15674334]; HERC2 (BioGRID) [PMID 25476789]; HNF1A (BIND) [PMID 14988562]; HNF4A (BIND) [PMID 14988562]; HNRNPH3 (BioGRID) [PMID 27432908]; INTU (IntAct/BioGRID) [PMID 27173435]; IRAK1 (IntAct/BioGRID) [PMID 32707033]; JUN (BIND/IntAct) [PMID 15546613, 25609649]; KDM5A (BIND) [PMID 15949438]; KPNA1 (BioGRID) [PMID 33961781]; KPNA2 (BioGRID) [PMID 33961781]; KPNA4 (BioGRID) [PMID 35271311]; KPNA5 (BioGRID) [PMID 33961781]; KPNB1 (BioGRID) [PMID 35271311]; LACRT (BioGRID) [PMID 27432908]; LRPPRC (BioGRID) [PMID 28675297]; LY6G5B (BioGRID) [PMID 27432908]; MCM2 (BioGRID) [PMID 28675297]; MED1 (BIND) [PMID 15989967]; MED10 (BioGRID) [PMID 24981860]; MED17 (BioGRID) [PMID 24981860]; MED21 (BIND) [PMID 15989967].
RNGTT interacts with MED26 (BioGRID) [PMID 24981860]; MED28 (BioGRID) [PMID 24981860]; MITF (BIND) [PMID 15716956]; MKI67 (IntAct/BioGRID) [PMID 26949251]; MYC (BIND/IntAct/BioGRID) [PMID 15856024, 17314511]; MYCN (BioGRID) [PMID 35013218]; MYZAP (BioGRID) [PMID 24981860]; NCK1 (IntAct/DIP) [PMID 25137142]; NELFA (BioGRID) [PMID 29395067]; NFATC2 (BioGRID) [PMID 27637333]; NOL8 (BioGRID) [PMID 29395067]; NOP14 (BioGRID) [PMID 29395067]; NTRK1 (BioGRID) [PMID 25921289]; NUP50 (IntAct/BioGRID) [PMID 26186194, 28514442, 33961781, 34079125]; OPRPN (BioGRID) [PMID 27432908]; PAX3 (BIND) [PMID 15688035]; PCF11 (BioGRID) [PMID 29395067]; PHRF1 (BioGRID) [PMID 29395067]; PLEKHA4 (BioGRID) [PMID 31091453]; POF1B (BioGRID) [PMID 28675297]; POLR1G (BioGRID) [PMID 34079125]; POLR2A (BIND/IntAct/BioGRID/HPRD) [PMID 9705270, 15899964, 27880917, 29395067]; POLR2B (IntAct/BioGRID) [PMID 27432908, 27880917, 29395067]; POLR2C (IntAct/BioGRID) [PMID 27432908, 27880917, 29395067, 34079125]; POLR2D (IntAct/BioGRID) [PMID 24981860, 27432908, 27880917, 29395067].
RNGTT interacts with POLR2E (IntAct/BioGRID) [PMID 27432908, 27880917, 29395067]; POLR2G (IntAct/BioGRID) [PMID 24981860, 27880917, 29395067]; POLR2H (BioGRID) [PMID 24981860]; POLR2I (IntAct/BioGRID) [PMID 24981860, 28514442, 29395067]; POLR2J (BioGRID) [PMID 24981860]; POLR2L (BioGRID) [PMID 24981860, 29395067]; POLR2M (IntAct/BioGRID) [PMID 24981860]; POLRMT (BIND) [PMID 16079853]; PPIA (BioGRID) [PMID 27432908]; PPP4C (IntAct/BioGRID) [PMID 27432908, 27880917, 29395067]; PPP4R2 (IntAct/BioGRID) [PMID 27432908, 27880917, 29395067]; PPP4R3A (IntAct/BioGRID) [PMID 27432908, 27880917, 28675297]; PPP4R3B (IntAct/BioGRID) [PMID 27880917, 29395067]; PRKN (BioGRID) [PMID 35256949]; RAN (BioGRID) [PMID 35271311]; RB1 (BIND) [PMID 15716956, 15949438]; RBL2 (BIND) [PMID 15525513, 15949438]; RECQL4 (BioGRID) [PMID 29229926]; RECQL5 (BioGRID) [PMID 24981860, 29395067]; RHOBTB1 (BIND) [PMID 15949438]; RNF123 (BioGRID) [PMID 29676528]; RNF31 (BioGRID) [PMID 27545878]; RNF40 (BioGRID) [PMID 29395067]; RNMT (BioGRID/HPRD) [PMID 9705270]; RPAP2 (BioGRID) [PMID 24981860, 27432908, 29395067].
RNGTT interacts with RPL36AL (BioGRID) [PMID 27432908]; RPL37A (BioGRID) [PMID 27432908]; RPRD1A (BioGRID) [PMID 24981860]; RPRD2 (BioGRID) [PMID 24981860]; RPS10P5 (BioGRID) [PMID 27432908]; RPS19BP1 (BioGRID) [PMID 27432908]; RTF1 (BioGRID) [PMID 29395067]; SCAF1 (BioGRID) [PMID 29395067]; SCAF4 (BioGRID) [PMID 24981860]; SCGB2A1 (BioGRID) [PMID 27432908]; SETD2 (BioGRID) [PMID 29395067]; SH3GL3 (IntAct/BioGRID) [PMID 31980649]; SIRT6 (BioGRID) [PMID 34244565]; SMARCA4 (BIND) [PMID 15780937]; SNRNP40 (BioGRID) [PMID 37689310]; SNX18 (BioGRID) [PMID 27432908]; SNX9 (BioGRID) [PMID 27432908]; SOX2 (IntAct/BioGRID) [PMID 23667531]; SP1 (BIND) [PMID 11314031, 15674334]; SP3 (BIND) [PMID 11314031]; SRRM2 (BioGRID) [PMID 28675297]; STYX (BioGRID) [PMID 28675297]; SUPT4H1 (BioGRID) [PMID 27432908, 29395067]; SUPT5H (IntAct/BioGRID) [PMID 27432908, 27880917, 28675297, 29395067]; SUPT6H (BioGRID) [PMID 29395067].
RNGTT interacts with TAF1 (BIND) [PMID 15899964]; TAF4B (BIND) [PMID 15601843]; TIMM50 (BioGRID) [PMID 33961781]; TIPARP (BioGRID) [PMID 35439318]; TP53 (BIND) [PMID 15660129, 15674334, 15856012, 15989967, 16009130]; TP53BP1 (IntAct/BioGRID) [PMID 29656893]; TP63 (BIND) [PMID 15856012]; TP73 (BIND) [PMID 15856012, 15893728]; TRIM25 (BioGRID) [PMID 29117863]; TRIM67 (BioGRID) [PMID 36215168]; ZBTB17 (BIND) [PMID 15856024, 16142238].